GO term: regulation of autophagy
Species: Schizosaccharomyces pombe
Database: Gene Ontology annotations
Description: Any process that modulates the frequency, rate or extent of autophagy. Autophagy is the process in which cells digest parts of their own cytoplasm.
Identifier: GO:0010506
Parent terms: is a regulation of catabolic process
Regulates: regulates autophagy
Child terms with annotated genes: negative regulation of autophagy (4); positive regulation of autophagy (12); regulation of macroautophagy (7)
Aspect: biological process
Evidence codes: IBA biological aspect of ancestor

Genes annotated directly (2):
- atg1 (autophagy serine/threonine protein kinase Atg1): involved in, IBA
- mip1 (WD repeat-containing protein): involved in, IBA

Further genes annotated to more specific terms (16):
tma19, iml1, npr3, sea2, fil1, gtr1, cpc2, SPOM_SPAC18B11.11, clg1, gcn2, ire1, gtr2, ppk31, ptc4, tor2, tsc2
